Transcription factor: MYBL2 (MYB proto-oncogene like 2)
Organism: Homo sapiens
Source: TFLink, small-scale evidence

Targets (10):
- DAND5 (DAN domain BMP antagonist family member 5): inferred by curator [TRRUST]; PMID 14613485, 29087512
- NUCLEOLIN (nucleolin multifunctional protein): inferred by curator [TRRUST]; PMID 29087512, 10660576
- MYBL2 (MYB proto-oncogene like 2): inferred by curator [TRRUST]; PMID 29087512, 15922873
- CCNA1 (cyclin A1): inferred by curator [TRRUST]; PMID 11264176, 29087512, 15922873
- COL1A1 (collagen type I alpha 1 chain): inferred by curator [TRRUST]; PMID 14613485, 29087512
- PSG1 (pregnancy specific beta-1-glycoprotein 1): inferred by curator [TRED, TRRUST]; PMID 14613485, 17202159, 29087512
- SP1 (Sp1 transcription factor): inferred by curator [TRRUST]; PMID 14613485, 29087512, 15922873
- MYB (MYB proto-oncogene, transcription factor): electrophoretic mobility shift assay, inferred by curator [FANTOM4_via_DoRothEA, HTRI]; PMID 20211142, 22900683, 7655015
- MYC (MYC proto-oncogene, bHLH transcription factor): chromatin immunoprecipitation assay, inferred by curator [FANTOM4_via_DoRothEA, ReMap, TRRUST]; PMID 29087512, 29126285, 1594249, 20211142
- CCND1 (cyclin D1): inferred by curator [TRRUST]; PMID 29087512, 15922873
